Organism: Homo sapiens
Source: DoRothEA, low-confidence levels D and E
Confidence scale: A (highest, curated) to E (lowest, predicted from motifs or co-expression)

Confidence E, positive mode of regulation (661):
A2M, ABCA10, ABHD17B, ACSL1, ACSS2, ACTN1, ACVR2B, ADAM19, ADAMTS16, ADAR, ADD3, ADGRB2, ADNP, AGBL4, AGO1, AGO3, AGO4, AICDA, AIF1L, AIFM2, AK4, AKNAD1, ALX1, AMMECR1L, AMOT,
ANAPC16, ANGPT1, ANK3, ANKHD1-EIF4EBP3, ANKS3, AOC1, AP5M1, APC, API5, APOC1, APPBP2, AQR, ARHGEF7, ARID1A, ARLN, ARMH4, ASB1, ASPA, ASXL2, ATG14, ATP11B, ATP1A4, ATXN3, B3GALT4, BAAT,
BAZ2A, BAZ2B, BBX, BCL2L10, BCL2L13, BDH1, BEST3, BFSP2, BICC1, BIRC6, BLTP1, BLTP3B, BTBD7, BTRC, BUB1, C10orf88, C12orf42, C16orf78, C21orf91, C5orf47, CA5A, CACHD1, CACNA1B, CAND1, CAPN11,
CARD14, CASP2, CASP8AP2, CAST, CBLN4, CCDC159, CCKAR, CCNT2, CDC20B, CDC42EP3, CDC7, CDC73, CDK13, CDKL4, CEP164, CEP192, CEP85L, CEPT1, CERCAM, CERS3, CHIA, CHTOP, CIMAP2, CLDN14, CLEC14A,
CLEC1A, CLEC4C, CLIC1, CMTM3, CMTR2, CNR2, COPS6, COPS8, CORO2B, CPSF7, CPT2, CRB1, CREB5, CREM, CRISP1, CRTC1, CSNK1G1, CSTF1, CTBP1, CTSB, CTSE, CUL9, CXCL2, CYB561, CYP20A1,
CYP2R1, DAZ2, DAZ4, DCAF10, DCC, DCP1A, DCP2, DDX60, DEFA6, DELE1, DENND4C, DHX32, DIDO1, DNAAF1, DNAAF8, DNAH10, DNAH3, DNAH7, DNAI3, DNAJB12, DNAJC16, DNMBP, DPEP1, DPF1, DPP3,
DPPA5, DROSHA, DSTYK, DUSP19, DYNC1I2, DYNC2LI1, DYNLL2, DYSF, DZIP1, EDC4, EDEM2, EDRF1, EEIG1, EIF1AD, EIF2AK2, EIF3B, EIF3D, ELMOD2, ELOVL5, ENOX1, EPCIP, EPHB6, EPN2, ERC2, ERCC4,
ERMAP, ESRRA, EXOC4, EYA3, EYS, FADS2, FAHD2B, FAM107B, FAM120B, FAM161A, FAM181A, FAM86B1, FBP1, FBXL20, FBXO10, FBXW12, FCRL2, FDFT1, FEM1B, FGF13, FGFR2, FHOD1, FHOD3, FLAD1, FNBP1,
FNDC8, FOXE3, FRMD1, FRMD4B, FRS2, FZD6, GALNT5, GALNT6, GARIN1A, GARNL3, GK, GNAT2, GON4L, GORASP1, GOSR1, GPN2, GPR101, GPR35, GPR6, GRIA3, GSDMD, GTF2IRD1, GTF3C4, GTPBP10, GXYLT1,
HELZ, HEMK2, HIF1AN, HLA-DRB1, HMG20B, HMGCR, HNRNPUL2, HOXC4, HP1BP3, HSPBAP1, HTR2B, HYAL1, HYAL3, ICE2, IDH3A, IDS, IFI27, IFI44, IL1R1, IL32, IL37, INO80D, IPO5, IRAG1, IREB2,
ITGBL1, ITM2C, IZUMO1, JRK, KANK2, KCNE3, KCNH1, KCNT2, KCTD10, KCTD21, KDM5A, KIAA0513, KIAA0825, KIAA1755, KIF3A, KIN, KLF7, KLHDC10, KLHDC3, KLHL28, KMT2A, KMT2D, KPNA1, KRABD4, LATS1,
LCA5L, LCOR, LGALS12, LGALS3, LGI4, LHFPL2, LIMCH1, LIMS1, LIMS3, LKAAEAR1, LNPEP, LPAR1, LRIG2, LRRC57, LRTM1, LSM11, LYPD4, LZTFL1, MAB21L3, MAML1, MAP1B, MAVS, MC1R, MCM9, MDM4,
MDN1, MED13, MED23, MED24, MEPE, MFAP3L, MGMT, MIER3, MLEC, MMAA, MPRIP, MPV17, MRPS30, MSL2, MSLN, MSMB, MTF1, MTHFD2L, MTHFR, MTMR3, MTUS1, MTX3, MVB12B, N4BP2L2, NAALADL2,
NAGK, NAXE, NBEAL1, NBR1, NCBP3, NDUFAB1, NDUFS1, NEGR1, NELFA, NELFB, NFIA, NFKBIZ, NHLRC2, NHSL2, NLGN3, NOD1, NOL9, NOS2, NQO2, NR4A2, NSD1, NSD2, NTMT1, NUBP1, NUDCD3,
OPALIN, OPHN1, OPRL1, OR10K1, OR10K2, OR1J4, OR1L3, OR2H1, OR6B1, OSBPL7, OSER1, OTOGL, OTUD4, PALM2AKAP2, PAQR7, PARPBP, PCBP3, PCDHA8, PDZRN4, PEX26, PFDN2, PGAM1, PGBD2, PGGT1B, PHACTR2,
PHTF2, PIAS4, PIGM, PKN2, PLA2G4F, PLAC8, PLEKHS1, PLPP1, PNRC2, POGK, POLR2F, POLR2H, POLR3E, POMK, PPFIBP2, PPIL3, PPP2R5B, PPP6R3, PRDM2, PRH1, PRKCZ, PRKN, PROM2, PROSER1, PRR14L,
PRSS42P, PRSS58, PSMA1, PTAR1, PTGFRN, PTK2, PTPRE, PURB, PUS7L, PWWP2A, PZP, QTRT1, R3HDM1, RAB14, RAD51D, RAG1, RALGAPB, RANBP6, RASGRF1, RASSF8, RBAK, RBBP6, RBM26, RBM33, RC3H1,
REST, RETREG3, RFX7, RFXANK, RGP1, RGS6, RHBDL2, RIN3, RIPK1, RNASE2, RNF207, RPAP2, RPS6KC1, RTBDN, RTL10, RTN4R, RUNX1, S100PBP, SBNO1, SCN1A, SELENOM, SEMA3B, SENP2, SERPINA1, SERPINB6,
SERPINB8, SFT2D2, SGMS2, SGPL1, SH3KBP1, SIAH3, SIKE1, SLC23A1, SLC25A26, SLC25A28, SLC25A41, SLC26A3, SLC34A3, SLC35D1, SLC39A7, SLC49A4, SLC4A4, SLC60A2, SLC6A13, SLC7A7, SLC9A5, SLF2, SMARCAD1, SMARCD1, SMCR8,
SMG1, SMG7, SMG9, SNIP1, SOAT1, SOCS7, SORL1, SOS2, SP1, SP8, SPIDR, SPSB4, SRCAP, SSMEM1, ST6GALNAC4, STARD6, STAU1, STK35, STRIP1, STYXL1, SYN3, SYTL4, TACC1, TAF8, TAFA2,
TASOR, TBCC, TBP, TCEANC2, TEX9, TFDP2, THAP6, TIRAP, TMEM143, TMEM170A, TMEM205, TMEM242, TMEM247, TMEM68, TMEM94, TMF1, TNP2, TNRC6B, TOPBP1, TPH1, TPPP2, TREML4, TRIM13, TRIM26, TRIM39,
TRIM56, TRMT5, TRPC5OS, TRPM1, TRPM7, TRPV1, TRPV3, TSLIG2, TSPAN12, TTC17, TTC21A, TVP23C, TVP23C-CDRT4, TYROBP, TYW5, UBN2, UBR2, UBR7, UBXN7, USF3, USP17L2, USP33, USP42, USP50, USP54,
UTP23, VARS2, VCPIP1, VHL, VNN1, VPREB1, VPS35L, VPS8, VRK2, VWA5B2, WDFY3, WDR11, WDR18, WDR64, WDR89, WDR91, WIPF2, XIAP, XRN2, XXYLT1, ZBED4, ZBTB24, ZBTB34, ZBTB37, ZBTB43,
ZBTB5, ZBTB6, ZC3H11A, ZC3H12D, ZC3H8, ZFP30, ZFYVE28, ZIC4, ZMYM1, ZNF101, ZNF12, ZNF134, ZNF157, ZNF175, ZNF180, ZNF200, ZNF224, ZNF225, ZNF234, ZNF24, ZNF253, ZNF260, ZNF284, ZNF304, ZNF320,
ZNF329, ZNF347, ZNF350, ZNF37A, ZNF397, ZNF398, ZNF41, ZNF417, ZNF418, ZNF426, ZNF430, ZNF431, ZNF440, ZNF470, ZNF507, ZNF525, ZNF543, ZNF549, ZNF550, ZNF551, ZNF557, ZNF562, ZNF567, ZNF570, ZNF585B,
ZNF587, ZNF605, ZNF611, ZNF621, ZNF623, ZNF624, ZNF626, ZNF652, ZNF655, ZNF669, ZNF687, ZNF699, ZNF701, ZNF749, ZNF765, ZNF766, ZNF772, ZNF776, ZNF788P, ZNF791, ZNF8, ZNF805, ZNF808, ZNF813, ZNF816,
ZNF829, ZNF836, ZNF850, ZNF862, ZNF91, ZRANB3, ZSCAN10, ZSCAN21, ZSCAN22, ZSCAN25, ZSCAN29

Transcription factor: ZNF264 (zinc finger protein 264)
